IRF8 (interferon regulatory factor 8)
Homo sapiens, ChEA3 tissue library, lung

Content: genes co-expressed with the factor in samples of this tissue

Co-expressed genes (300):
FGR, SNX10, PIK3AP1, THEMIS2, MS4A4A, CD86, HLA-DRA, SLC31A2, CYP27A1, C3AR1, CXCL16, C1orf162, ABCG1, CYRIA, FCGR3A, C1QA, STX11, PLEKHO2, MARCO, VSIG4, DPEP2, CTSS, MAP3K8, STAT5A, PILRA,
CD300LF, LYN, C1QB, HCK, OLR1, CD300C, TASL, PLBD1, MAN2B1, OSCAR, MS4A7, ATP6V1B2, RAB20, MGAT1, FBP1, HLA-DMB, HLA-DPA1, IFI30, FIG4, EMILIN2, CSGALNACT2, RIN3, RNF13, CD68, RPS6KA1,
GRN, CCRL2, LAIR1, RNF130, LAPTM5, TREM1, TLR1, CAPG, NAPSB, TYROBP, HK3, IRF5, CTSD, RMDN3, CD300A, ADPRH, ALOX5AP, FCER1G, CCR1, FAM89A, GLIPR2, ALOX5, SLC49A3, NFIL3, ADA2,
GBP2, SLC11A1, STAC, FABP4, SOAT1, CD83, PSAP, TPP1, LITAF, FCGRT, PTPRO, NLRC4, LY86, GLUL, NOD2, RAB8B, ITGB2, GPR137B, LILRB1, KLF11, NCF2, CD74, NR1H3, GCHFR, ALDH2,
ARRDC4, ENPP4, HLA-DQB1, THBD, SIRPB1, SIGLEC9, CD53, HEXB, OTUD1, RNASET2, HLA-DMA, PLIN2, NFKB1, HLA-DRB1, IL3RA, RNASE6, SLC15A4, CD163, MMP19, TYMP, WI2-1896O14.1, LILRB4, FLVCR2, P2RX7, GUSB,
ALAS1, HLA-DPB1, OSBPL11, GRB2, SECTM1, SPI1, SLC6A12, PIK3R5, IL10RB, IFNGR2, PTAFR, SLC2A3, LRRC25, MCOLN1, SIGLEC7, ITGAM, FPR3, PPT1, MARCHF1, TNFRSF1B, NCF1, TRPV2, DRAM2, PNRC1, TREM2,
CEACAM21, MYD88, SYK, LPL, BHLHE41, GGA2, NCKAP1L, SOWAHD, LCP1, CTBS, TMEM150B, PTPN6, CD4, CD72, CTSB, LAT2, SESN1, PLEKHB2, PPARG, TFEC, RIPK2, ACSL1, SNX2, LILRB3, C1QC,
GPA33, NCF1C, RASGEF1B, HLA-DRB3, SLCO2B1, CD14, HBP1, GPD1, BTN2A2, OASL, MAFB, SERPING1, DOCK2, IFNGR1, SIGLEC1, NCF4, C8B, ZMYND15, SIRPB2, NFKBIE, MS4A14, RRAGD, ATP6AP1, ADAP2, FCGR1CP,
CSF1R, GNA13, LYZ, SCPEP1, CYTH1, GNAI2, AIF1, MANBA, CYBB, PARVG, TIPE2, ERP44, RETN, EFHD2, CCL3, PDE4A, KMO, ADPGK, APOE, TNFSF13, SLC7A7, TCN2, CD33, PCOLCE2, SERPINA1,
ARL11, TLR4, DOK3, CNDP2, TBXAS1, RBP4, SLC43A3, ATP6V1A, MCEMP1, RASSF5, NINJ1, DUSP1, FABP3, FTH1, FBXO6, ACOT4, PLA2G15, LIPA, RNF144B, ADTRP, HAVCR2, FPR2, PIM1, DNAJB9, HILPDA,
AP5B1, PLEKHF2, PLCL2, CXCL3, CASP1, SLC15A3, MYO1G, CREBRF, TMBIM1, CCDC69, GK, CPVL, DDO, C2, ACP5, PRSS36, TNNI2, UBE2D3, ASAH1, IL4I1, LDHD, FBXL15, SMAP2, MAN1A1, TOM1,
ACP2, PDE1B, BCL2A1, PLEK, DENND5A, FAR2, SLAMF8, GPR84, PTGER4, CD40, ABHD5, PRKCD, SQOR, PARP12, TAP1, CCL18, HLA-DOA, ATP6V0D1, GLDN, DCSTAMP, TXNDC11, ACADS, CLIC2, PTK2B, IRF1
